cellular response to morphine
Mus musculus, Gene Ontology annotations

Any process that results in a change in state or activity of a cell (in terms of movement, secretion, enzyme production, gene expression, etc.) as a result of a morphine stimulus. Morphine is an opioid alkaloid, isolated from opium, with a complex ring structure.

Identifier: GO:0071315
Parent terms: is a response to morphine; is a cellular response to isoquinoline alkaloid
Aspect: biological process
Evidence codes: IEA electronic annotation; IMP mutant phenotype; ISO sequence orthology; ISS sequence or structural similarity

Genes annotated directly (3):
- Ppp1r9b (protein phosphatase 1, regulatory subunit 9B): involved in, IMP PMID:18439408
- Oprm1 (opioid receptor, mu 1): involved in, IEA
- Adcy8 (adenylate cyclase 8): involved in, IMP PMID:18222416; ISS; ISO; IEA
